Organism: Homo sapiens
Source: Orphanet rare diseases and associated genes

Associated genes (1):
- PLP1 (proteolipid protein 1): disease-causing germline mutation(s), PMID:20301361

Disease: Pelizaeus-Merzbacher disease, transitional form
The transitional form of Pelizaeus-Merzbacher disease (PMD) is the intermediate form of PMD.
Identifier: ORPHA:280224
Parent terms: is a Pelizaeus-Merzbacher disease
